Organism: Homo sapiens
Source: Rat Genome Database disease ontology annotations
Further genes annotated only to more specific terms: 525
Evidence codes: EXP inferred from experiment; HEP high-throughput expression pattern; IAGP association of genotype and phenotype

Genes annotated directly (26):
- ABCB1 (ATP binding cassette subfamily B member 1): EXP from CTD PMID:12015757
- BAP1 (BRCA1 associated deubiquitinase 1): EXP from CTD PMID:25231345
- BIRC2 (baculoviral IAP repeat containing 2): exacerbates, HEP PMID:31964418
- BIRC3 (baculoviral IAP repeat containing 3): ameliorates, HEP PMID:31964418
- BIRC5 (baculoviral IAP repeat containing 5): exacerbates, HEP PMID:31964418
- BIRC6 (baculoviral IAP repeat containing 6): exacerbates, HEP PMID:31964418
- BIRC7 (baculoviral IAP repeat containing 7): ameliorates, HEP PMID:31964418
- BRAF (B-Raf proto-oncogene, serine/threonine kinase): EXP from CTD PMID:23585556
- BSG (basigin (Ok blood group)): EXP from CTD PMID:36574092
- CDKN2A (cyclin dependent kinase inhibitor 2A): EXP from CTD PMID:24747642; IAGP from ClinVar PMID:22733721
- CTNNB1 (catenin beta 1): EXP from CTD PMID:24747642; IAGP from ClinVar; IAGP from ClinVar PMID:16140927
- DAXX (death domain associated protein): EXP from CTD PMID:24747642
- EGFR (epidermal growth factor receptor): EXP from CTD PMID:23585556
- IGF1R (insulin like growth factor 1 receptor): EXP from CTD PMID:22407999
- IGF2 (insulin like growth factor 2): EXP from CTD PMID:21521927
- KMT2A (lysine methyltransferase 2A): IAGP from ClinVar PMID:22795537
- MED12 (mediator complex subunit 12): EXP from CTD PMID:24747642
- MEN1 (menin 1): EXP from CTD PMID:24747642
- RB1 (RB transcriptional corepressor 1): EXP from CTD PMID:24747642
- RRM1 (ribonucleotide reductase catalytic subunit M1): EXP from CTD PMID:22547773
- SPARC (secreted protein acidic and cysteine rich): EXP from CTD PMID:22156929
- TERT (telomerase reverse transcriptase): EXP from CTD PMID:24747642
- TOP2A (DNA topoisomerase II alpha): EXP from CTD PMID:23533247
- TP53 (tumor protein p53): EXP from CTD PMID:23585556; IAGP from ClinVar; IAGP from ClinVar PMID:10064694; 8 more
- XIAP (X-linked inhibitor of apoptosis): ameliorates, HEP PMID:31964418
- ZNRF3 (zinc and ring finger 3): EXP from CTD PMID:24747642; IAGP from ClinVar PMID:26106367

Genes annotated directly: IAGP from ClinVar (6):
- ATM (ATM serine/threonine kinase)
- ATRX (ATRX chromatin remodeler)
- MSH6 (mutS homolog 6)
- PIK3CA (phosphatidylinositol-4,5-bisphosphate 3-kinase catalytic subunit alpha)
- RAD52 (RAD52 DNA repair protein)
- SMARCA4 (SWI/SNF related BAF chromatin remodeling complex subunit ATPase 4)

Disease: adrenocortical carcinoma
An adrenal cortex cancer that forms in the outer layer of tissue of the adrenal gland and that has material basis in abnormally proliferating cells derives from epithelial cells.
Identifier: DOID:3948
Synonyms: adrenal cortex carcinoma; adrenal cortical carcinoma; adrenal cortical carcinomas; adrenocortical carcinomas; carcinoma of the adrenal cortex
Parent terms: is a adenocarcinoma; is a adrenal cortex cancer
Child terms with annotated genes: Pediatric Adrenocortical Carcinoma (1); Hereditary Adrenocortical Carcinoma (531)
